Organism: Homo sapiens
Source: Enrichr library CCLE Proteomics 2020
Set type: proteins with high abundance in a cell line or tissue by mass spectrometry
Resource: https://portals.broadinstitute.org/ccle

Genes (577):
ABCD3, ABHD11, ABLIM3, ABRAXAS1, ACACA, ACACB, ACAD8, ACBD5, ACSL4, ACSL5, ADAM8, ADAMTS12, ADAMTS5, ADGRE5, ADGRF1, ADGRF5, ADGRL2, AFAP1L1, AFF1, AGPAT3, AGRN, AKAP11, AMFR, ANG, ANO10,
ANTKMT, AP1AR, AP1M2, APBB2, APLP2, APOBEC3B, APOBEC3F, APOOL, AQP1, AREG, ARHGAP10, ARHGAP21, ARHGAP26, ARHGAP29, ARHGAP42, ARHGEF26, ARHGEF3, ARL13B, ARL6IP1, ARL6IP5, ARMCX1, ARMCX4, ATL3, ATP2C1, ATP5MF-PTCD1,
ATPSCKMT, ATR, ATRIP, ATXN7, AXL, AZGP1, B4GALT7, BAD, BAG6, BARD1, BCAP31, BCKDK, BCL2L1, BDH1, BICC1, BICDL2, BLZF1, BRCA1, BRPF3, BRWD3, BSPRY, BTBD9, BTN3A1, BTN3A2, C1GALT1C1,
C1orf116, C6orf47, CABLES1, CALB1, CAMK2G, CANT1, CAPS, CARD14, CAVIN2, CCDC102B, CCDC167, CCDC47, CCDC66, CCDC71, CCDC9B, CCHCR1, CCN1, CCNA1, CCNA2, CCNE1, CD274, CD2AP, CD46, CD47, CD9,
CDC42SE2, CDCA8, CENPK, CENPU, CEP131, CEP290, CEP295, CGN, CHCHD7, CHDH, CHTF18, CIT, CLCN3, CLDN3, CLDN6, CLDN7, CLPTM1, CLSTN1, CLSTN3, COA8, COBL, COL8A1, COQ4, CRB3, CRIM1,
CRPPA, CST6, CT47A1, CTDSPL, CTSC, CTSO, CTSS, CYTH2, DAP3, DCAF12, DCAF15, DDX3Y, DDX46, DDX52, DDX60L, DENND4B, DHCR24, DHRS11, DHTKD1, DKK1, DLG3, DNAJB14, DNAJC30, DOCK9, DSE,
DYSF, ECT2, EHHADH, EI24, EIF1AY, EIF3A, ELF4, ELFN2, ELOVL1, ELOVL7, EMD, EME1, ENOX2, ENTPD4, EPCAM, EPS8, EPS8L2, ERBB3, ERBIN, EREG, ESPNL, ESRP1, EVI2B, EXOC6, EXOSC9,
EXPH5, F11R, FA2H, FADS2, FAF2, FAM111A, FAM3C, FASTKD2, FBXW11, FBXW8, FDFT1, FER1L6, FGFR4, FILIP1L, FKTN, FLNC, FMR1, FNDC3B, FOLR1, FOSL1, FUNDC2, GALNT3, GALNT5, GALNT7, GALNT8,
GAS2L3, GBP6, GLI1, GLMP, GNAI2, GOLGA4, GOLGB1, GOLM1, GOSR1, GOSR2, GPAT4, GPD2, GPRC5A, GPRIN2, GRAMD2B, GRB7, GRSF1, H2AC18, HBZ, HIP1R, HKDC1, HLA-C, HLA-E, HLA-F, HLA-G,
HMGA1, HMGCR, HMOX2, HNMT, HPCAL1, HTATSF1, HYI, ICAM2, IDS, IGSF10, IL15RA, IL17RD, IL1RN, IMMP2L, INCENP, IQGAP3, IRS2, ITGA3, ITGB1, ITGB1BP1, ITGB8, ITGBL1, ITPKA, ITPR3, ITSN2,
JCAD, JSRP1, JUND, KCNN4, KCP, KCTD16, KIAA1217, KIF20B, KIF4A, KIF4B, KIN, KLHL12, KLHL7, KLK5, KLK7, KRT72, LAMA4, LARP4B, LBR, LDAF1, LEMD2, LGALS8, LIG3, LMAN2, LMNA,
LMO7, LRCH2, LRRC1, LRRC7, LTBR, LYRM1, LYSMD3, LZTS3, MACC1, MACO1, MAGI1, MAGT1, MAN2A1, MANBA, MAP4K3, MAPK12, MAPK13, MARVELD3, MASP1, MASTL, MBP, MCRIP2, MCUB, MDM2, MERTK,
MET, MFSD11, MFSD6, MGARP, MGAT4B, MGLL, MGST1, MIGA2, MITF, MKI67, MMAA, MMUT, MORF4L2, MPG, MRM1, MRPS7, MSMO1, MSN, MST1R, MTCH1, MUC17, MUC20, MUS81, MVP, MYD88,
MYO19, MYO1B, MYO3B, MYO5B, MYO6, NACAD, NAGPA, NCEH1, NECTIN4, NET1, NFKBIL1, NHERF2, NIPA1, NOA1, NOTUM, NR1D1, NR2F2, NRSN2, NSDHL, NSMF, NSUN3, NSUN7, NTN4, OAT, OCIAD2,
OGG1, OLFM1, OMA1, ORMDL2, OSBPL7, PAFAH2, PALB2, PALM2AKAP2, PALM3, PALS1, PAQR4, PATJ, PCDH9, PCDHB10, PCNX3, PCSK9, PDK2, PDZD11, PEG10, PEX5L, PHF1, PHLDA1, PHLDA3, PI4K2B, PICALM,
PIGM, PIGQ, PIGW, PIK3R3, PIP5K1A, PITPNM2, PITRM1, PKMYT1, PLA2G15, PLAAT3, PLAU, PLAUR, PLEKHA6, PLEKHB2, POF1B, POLD3, POLD4, PON3, PPP1R37, PRKAR1A, PRKAR1B, PRNP, PROM2, PRR11, PRSS8,
PSD4, PSEN1, PSMB8, PSME3, PTPN3, PTPRG, PTX3, PUS7L, PXDN, QPCTL, QRICH1, QSOX1, R3HCC1, RAB18, RAB19, RAB25, RAB35, RAB3B, RAB3C, RAB43, RABAC1, RACGAP1, RAD51B, RALGPS2, RAP2B,
RBL2, RBM47, RBMX2, REEP3, REEP4, RETREG3, RFC5, RFFL, RFNG, RGL3, RGS14, RHBDL2, RHOA, RHOBTB3, RHOD, RHOF, RNASEH1, RNF150, RNF20, RNF40, RNF5, ROR1, RPS4Y1, RPS6KA4, RTL8A,
RTL8C, RUBCN, RUNX1, RWDD3, RXRB, SAA1, SAYSD1, SCAP, SCD5, SCIN, SDC4, SDF2, SDHAF4, SEC22A, SECTM1, SEMA3B, SEMA3E, SEMA7A, SEPTIN9, SGCE, SGMS2, SHCBP1, SHROOM4, SIGIRR, SIRT7,
SLC1A1, SLC20A2, SLC25A16, SLC41A2, SLC41A3, SLC44A2, SLIT1, SLMAP, SMTN, SMURF2, SNED1, SNTB1, SNX17, SOAT1, SPINT2, SPSB2, SPTAN1, SPTBN1, SREBF1, SRPX2, ST14, ST3GAL1, ST7, STAMBPL1, STBD1,
STC2, STXBP5L, SUPT4H1, SVIL, SYTL4, TCP11L2, TEAD3, TEC, TFB2M, TFRC, TGFA, THBS1, THBS2, THNSL1, THSD7A, THUMPD2, TICRR, TIMP2, TJP1, TJP2, TJP3, TMA16, TMBIM1, TMC5, TMCC1,
TMED5, TMEM129, TMEM131L, TMEM147, TMEM238, TMEM258, TMEM39A, TMEM40, TMEM54, TMEM63A, TMEM92, TMUB2, TNFAIP1, TNFRSF12A, TNFRSF21, TNFSF10, TOMM70, TREM1, TREX1, TRIM11, TRIM8, TRIP11, TRMT6, TRPT1, TXNDC11,
UBE2E3, UBE2J2, UGT8, UIMC1, USP33, USP53, USP6NL, UXS1, VAMP8, VEGFC, VGLL1, VMA21, VMA22, WDR45B, WWP2, XAGE2, YIPF1, YME1L1, YOD1, ZBTB32, ZDHHC16, ZDHHC9, ZMIZ2, ZNF185, ZNF282,
ZNF66, ZNHIT6

Set: SQ1 LUNG TenPx14
